Signature: Lung_Weinmann05_25genes_DownRegulated
Species: Homo sapiens
Database: GeneSigDB
Description: Table 2b. List of the 25 genes with the strongest downregulation after hypoxic selection Absolute signal intensities corresponding to the absolute amount of mRNA expression and relative changes of gene expression levels (regulation factor) are provided (upregulation: positive regulation factor; downregulation: negative regulation factor). Ranking was performed according to the amount of the relative alteration of gene expression among all differentially expressed genes. The regulation factors of all nine pairwise comparisons were analysed by the Mann?Whitney test using SPSS 10.0 statistical software. The standard deviation (s.d.) and the P-values of this calculation are provided in the table. Gene bank numbers were given according to http://www.ncbi.nlm.nih.gov.ezp-prod1.hul.harvard.edu
Tissue: Lung
Study organism: Human
Platform: affy_U133A
Source paper: PMID 15897868, Table2b1

Genes (18):
CTNND2, RAB31, IGFBP3, LIPG, CHL1, NFKBIA, DCLK1, PTX3, TNIP1, CXCL3, PTGS2, IL6, FST, GFPT2, DPYSL3, BCHE, CCL20, MMP1
